Organism: Rattus norvegicus
Source: MSigDB C2, Enrichment Map gene sets
Note: members projected from human orthologs

Genes (5):
Adam17, Dll1, Furin, Notch1, Psen1

Pathway: BIOCARTA_NOTCH_PATHWAY
